Organism: Homo sapiens
Source: Harmonizome dataset HMDB Metabolites of Enzymes
Set type: metabolite
Association: protein-metabolite associations by manual literature curation
Measurement: association by literature curation

Genes (34):
- APOA1 (apolipoprotein A1)
- APOA4 (apolipoprotein A4)
- APOA5 (apolipoprotein A5)
- APOB (apolipoprotein B)
- APOC3 (apolipoprotein C3)
- APOE (apolipoprotein E)
- CD36 (CD36 molecule (CD36 blood group))
- CEL (carboxyl ester lipase)
- CES1 (carboxylesterase 1)
- CETP (cholesteryl ester transfer protein)
- CPT1A (carnitine palmitoyltransferase 1A)
- CPT1B (carnitine palmitoyltransferase 1B)
- CPT2 (carnitine palmitoyltransferase 2)
- DGAT1 (diacylglycerol O-acyltransferase 1)
- DGAT2 (diacylglycerol O-acyltransferase 2)
- LIPA (lipase A, lysosomal acid type)
- LIPC (lipase C, hepatic type)
- LIPE (lipase E, hormone sensitive type)
- LIPF (lipase F, gastric type)
- LIPG (lipase G, endothelial type)
- LPL (lipoprotein lipase)
- MGLL (monoglyceride lipase)
- MOGAT1 (monoacylglycerol O-acyltransferase 1)
- MOGAT2 (monoacylglycerol O-acyltransferase 2)
- MOGAT3 (monoacylglycerol O-acyltransferase 3)
- MTTP (microsomal triglyceride transfer protein)
- P4HB (prolyl 4-hydroxylase subunit beta)
- PLB1 (phospholipase B1)
- PNLIP (pancreatic lipase)
- PNLIPRP1 (pancreatic lipase related protein 1)
- PNLIPRP2 (pancreatic lipase related protein 2 (gene/pseudogene))
- PNPLA3 (patatin like domain 3, 1-acylglycerol-3-phosphate O-acyltransferase)
- PNPLA4 (patatin like domain 4, phospholipase and triacylglycerol lipase)
- SLC27A1 (solute carrier family 27 member 1)

Set: TG(20:0/22:5(7Z,10Z,13Z,16Z,19Z)/20:5(5Z,8Z,11Z,14Z,17Z))
Link: http://www.hmdb.ca/metabolites/HMDB46201
